Organism: Mus musculus
Source: Gene Ontology annotations
Aspect: biological process
Evidence codes: IEA electronic annotation; ISO sequence orthology; ISS sequence or structural similarity

Genes annotated directly (3):
- Hmgb1 (high mobility group box 1): involved in, IEA; ISO
- Prkcg (protein kinase C, gamma): involved in, IEA; ISO
- Hdac10 (histone deacetylase 10): involved in, ISS; IEA; ISO

GO term: positive regulation of mismatch repair
Any process that activates or increases the frequency, rate or extent of mismatch repair.
Identifier: GO:0032425
Synonyms: up regulation of mismatch repair; up-regulation of mismatch repair; upregulation of mismatch repair
Parent terms: is a regulation of mismatch repair; is a positive regulation of DNA repair
Regulates: positively regulates mismatch repair
